Disease: Flushing
Species: Homo sapiens
Database: Comparative Toxicogenomics Database
Identifier: MESH:D005483

Marker or mechanism genes (6):
- HCAR2 (hydroxycarboxylic acid receptor 2): PMID 16322797
- OXT (oxytocin/neurophysin I prepropeptide): PMID 7080326
- VIP (vasoactive intestinal peptide): PMID 10233493
- ALDH2 (aldehyde dehydrogenase 2 family member): PMID 8903321
- PTGS1 (prostaglandin-endoperoxide synthase 1): PMID 16322797
- TPSAB1 (tryptase alpha/beta 1): PMID 27749843
